Organism: Mus musculus
Source: Alliance of Genome Resources disease annotations
Evidence codes: IEA electronic annotation

Associated genes (1):
- Cd274 (CD274 antigen): implicated via orthology, IEA based on CD274 (Hsa)

Disease: infantile onset multisystem autoimmune disease 5
An infantile onset multisystem autoimmune disease characterized predominantly by neonatal-onset type 1 diabetes mellitus due to complete insulin deficiency that has material basis in homozygous mutation in the PDL1 gene on chromosome 9p24.
Identifier: DOID:0061164
Parent terms: is a autosomal recessive disease; is a infantile onset multisystem autoimmune disease
